Set: Increased Total Retina Thickness (MP:0011964)
Species: Mus musculus
Database: Enrichr library KOMP2 Mouse Phenotypes 2022
Set type: genes associated with a phenotype
Resource: https://www.mousephenotype.org/

Genes (9):
- Aqp6 (aquaporin 6)
- Cdsn (corneodesmosin)
- Hnf4a (hepatic nuclear factor 4, alpha)
- Lca5l (Leber congenital amaurosis 5-like)
- Mettl23 (methyltransferase like 23)
- Nlrp2 (NLR family, pyrin domain containing 2)
- Ppp4r3b (protein phosphatase 4 regulatory subunit 3B)
- Uso1 (USO1 vesicle docking factor)
- Wipi2 (WD repeat domain, phosphoinositide interacting 2)
